# late-onset retinal degeneration

Organism: Danio rerio
Source: Alliance of Genome Resources disease annotations
Evidence codes: IEA electronic annotation

A retinal degeneration characterized by autosomal dominant inheritance of night blindness and drusen deposits, progressing to severe central and peripheral degeneration, with choroidal neovascularization and chorioretinal atrophy with onset in the fifth to sixth decade of life that has material basis in heterozygous mutation in the C1QTNF5 gene on chromosome 11q23.

Associated genes (1):
- c1qtnf5 (C1q and TNF related 5): implicated via orthology, IEA based on C1QTNF5 (Hsa), C1qtnf5 (Mmu)

Identifier: DOID:0060869
Synonyms: C1QTNF5-RELATED CONDITION; late-onset retinal degeneration, autosomal dominant; LORD
Parent terms: is a retinal degeneration
